Organism: Homo sapiens
Source: Gene Ontology annotations
Aspect: molecular function
Evidence codes: EXP inferred from experiment; IBA biological aspect of ancestor; IDA direct assay; IEA electronic annotation; IMP mutant phenotype

Genes annotated directly (1):
- GARS1 (glycyl-tRNA synthetase 1): enables, IDA PMID:17544401; IDA PMID:17545306; IDA PMID:19710017; EXP PMID:24898252; 3 more

GO term: glycine-tRNA ligase activity
Catalysis of the reaction: ATP + glycine + tRNA(Gly) = AMP + diphosphate + glycyl-tRNA(Gly).
Identifier: GO:0004820
Synonyms: glycyl-tRNA synthetase activity
Parent terms: is a aminoacyl-tRNA ligase activity
